Cell type: Neural cells, Neural crest
Species: Homo sapiens
Database: singleCellBase
Subtypes: Neural crest cells; Neuronal cells
Papers: Activation of Hedgehog Signaling Promotes Development of Mouse and Human Enteric Neural Crest Cells, Based on Single-Cell Transcriptome Analyses
Tissue: Neural crest

Markers, PMID 31442438 (2):
- SNAI1 (snail family transcriptional repressor 1)
- SOX10 (SRY-box transcription factor 10)

Markers, PMID 31442438 (2):
TUBB3, ELAVL4
